Tyr/Trp/Phe iModulon
Escherichia coli K-12 MG1655, iModulonDB, dataset modulome

Regulator: TyrR
Function: Aromatic amino acid biosynthesis and transport
Category: Amino Acid Metabolism
Overlap with the known regulon: precision 90%, recall 82%
Method: independent component analysis of an RNA expression compendium
Expression variance explained: 0.17%

Member genes:
- aroP (b0112): aromatic amino acid:H(+) symporter AroP [Intracellular trafficking, secretion, and vesicular transport]
- aroL (b0388): shikimate kinase 2 [Nucleotide transport and metabolism]
- yaiA (b0389): protein YaiA [Function unknown]
- aroM (b0390): protein AroM [Amino acid transport and metabolism]
- tyrP (b1907): tyrosine:H(+) symporter [Amino acid transport and metabolism]
- tyrA (b2600): fused chorismate mutase/prephenate dehydrogenase [Amino acid transport and metabolism]
- aroF (b2601): 3-deoxy-7-phosphoheptulonate synthase, Tyr-sensitive [Amino acid transport and metabolism]
- yfiL (b2602): DUF2799 domain-containing lipoprotein YfiL [Function unknown]
- mtr (b3161): tryptophan:H(+) symporter Mtr [Amino acid transport and metabolism]
- tyrB (b4054): tyrosine aminotransferase [Amino acid transport and metabolism]
